Arteries
Homo sapiens, Harmonizome dataset dbGAP Gene-Trait Associations

Set type: trait
Association: gene-trait associations curated from genetic association studies
Measurement: genetic association by data aggregation from genome-wide association and other genetic association studies

Genes (89):
AGAP1 TYR FAM13A AFF3 LRRC55 ZFP14 BLTP2 CTNNA2 PROCA1 KLHL3 EMID1 ENTREP2 LINGO2 EYA4 ASAP2 SERPINI1 UBE4B GABRA1 CNTN1 MACROD2 NAV2 SNX18 NRG1 MEF2A GRAMD1B
DDX20 LSAMP TRIM61 SORCS1 ZMAT4 COL23A1 SORBS1 STOML3 HOMER1 BBX DELEC1 EPHB1 GABBR2 CMBL ARHGAP20 CNTFR PARVA CLVS2 CD59 DCC INKA2 LRRC74A OXTR KCNQ1 DNER
ACTN1 LOC100128160 PLCG2 SMOC2 PLB1 KIAA0825 SLC38A4 LMO1 IGFBP7 SERINC5 GRM7 DOK6 ADAM28 CCDC6 ANK3 FSTL5 RBFOX1 STC1 CETP CCL27 ZNF385B PIEZO1 DLGAP1 MAGI2 IFI27L1
CKS2 PAPPA2 ATF6B TMOD1 PTPRD CAMK1D MSI2 PHRF1 BCAN TEX36 TMEM8B LAMP1 COL1A2 KLHDC10
